Weill-Marchesani syndrome 3
Homo sapiens, GenCC gene-disease validity submissions

Identifier: MONDO:0013899

Genes (1):
- LTBP2 (latent transforming growth factor beta binding protein 2): moderate (autosomal recessive, Ambry Genetics); limited (unknown, Labcorp Genetics (formerly Invitae)) PMID:22539340 PMID:35011756
